ELMOD1
Homo sapiens, miEAA, miRTarBase mature

microRNAs (17):
- hsa-miR-3194-3p
- hsa-miR-431-5p
- hsa-miR-3198
- hsa-miR-5691
- hsa-miR-6805-3p
- hsa-miR-4708-5p
- hsa-miR-4294
- hsa-miR-924
- hsa-miR-143-3p
- hsa-miR-8082
- hsa-miR-6088
- hsa-miR-4309
- hsa-miR-4770
- hsa-miR-4534
- hsa-miR-6514-5p
- hsa-miR-1289
- hsa-miR-8055
